Organism: Homo sapiens
Source: miEAA, GO Annotations indirect mature

microRNAs (3):
hsa-miR-181b-5p hsa-miR-20a-5p hsa-miR-324-5p

microRNA set: histone glutamine methylation (GO:1990258)
